Organism: Caenorhabditis elegans
Source: Gene Ontology annotations
Aspect: biological process
Evidence codes: IBA biological aspect of ancestor; IEA electronic annotation

Genes annotated directly (1):
- C53A5.17 (tRNA (guanine(37)-N(1))-methyltransferase): involved in, IBA; IEA

GO term: mitochondrial tRNA methylation
The posttranscriptional addition of methyl groups to specific residues in a mitochondrial tRNA molecule.
Identifier: GO:0070901
Parent terms: is a tRNA methylation; is a mitochondrial tRNA modification
